Organism: Homo sapiens
Source: Alliance of Genome Resources disease annotations
Evidence codes: IAGP association of genotype and phenotype; IEA electronic annotation; IEP expression pattern

Associated genes (75):
- KDR (kinase insert domain receptor): marker, IEP PMID:19013462
- ESR2 (estrogen receptor 2): marker, IEP PMID:21252046
- FASLG (Fas ligand): marker via orthology, IEA based on Faslg (Rno)
- IGF1R (insulin like growth factor 1 receptor): marker, IEP PMID:18938767
- RHOB (ras homolog family member B): implicated via orthology, IEA based on RHO1 (Sce)
- ADRB2 (adrenoceptor beta 2): marker via orthology, IEA based on Adrb2 (Rno)
- MTRR (5-methyltetrahydrofolate-homocysteine methyltransferase reductase): implicated, IAGP PMID:21947961
- IL23R (interleukin 23 receptor): implicated, IAGP PMID:23093364
- ICAM1 (intercellular adhesion molecule 1): marker via orthology, IEA based on Icam1 (Rno)
- TNF (tumor necrosis factor): marker via orthology, IEA based on Tnf (Rno) | marker, IEP PMID:28120341
- PON3 (paraoxonase 3): marker, IEP PMID:17664137
- GPX2 (glutathione peroxidase 2): marker, IEP PMID:18479189
- VIPR1 (vasoactive intestinal peptide receptor 1): marker, IEP PMID:17611633
- APOA4 (apolipoprotein A4): implicated, IAGP PMID:17206692
- THBD (thrombomodulin): marker, IEP PMID:17557119
- PTGS2 (prostaglandin-endoperoxide synthase 2): implicated via orthology, IEA based on Ptgs2 (Rno)
- MIR155 (microRNA 155): marker, IEP PMID:29438285; IEP PMID:29325325; IEP PMID:30927737; 1 more
- IGF2 (insulin like growth factor 2): marker, IEP PMID:16088202
- CHRNA7 (cholinergic receptor nicotinic alpha 7 subunit): marker, IEP PMID:27051591
- COL6A3 (collagen type VI alpha 3 chain): marker, IEP PMID:32245981
- FGF7 (fibroblast growth factor 7): marker, IEP PMID:9358773
- TNFAIP3 (TNF alpha induced protein 3): marker, IEP PMID:28842689
- SELP (selectin P): marker, IEP PMID:21526498
- F2 (coagulation factor II, thrombin): marker, IEP PMID:21593018
- CCL20 (C-C motif chemokine ligand 20): marker via orthology, IEA based on Ccl20 (Rno)
- CCL7 (C-C motif chemokine ligand 7): marker, IEP PMID:10433925
- CDKN1A (cyclin dependent kinase inhibitor 1A): marker, IEP PMID:15743319
- IL1RN (interleukin 1 receptor antagonist): implicated, IAGP PMID:8119534
- PTGS1 (prostaglandin-endoperoxide synthase 1): implicated via orthology, IEA based on Ptgs1 (Rno)
- VEGFA (vascular endothelial growth factor A): marker, IEP PMID:19013462
- FAS (Fas cell surface death receptor): marker via orthology, IEA based on Fas (Rno)
- CYP24A1 (cytochrome P450 family 24 subfamily A member 1): implicated, IAGP PMID:28811712
- GC (GC vitamin D binding protein): implicated, IAGP PMID:21832969
- IL17F (interleukin 17F): marker via orthology, IEA based on Il17f (Rno)
- DUOX2 (dual oxidase 2): marker, IEP PMID:19759286
- COL1A1 (collagen type I alpha 1 chain): marker, IEP PMID:17939044
- ADIPOQ (adiponectin, C1Q and collagen domain containing): marker, IEP PMID:16432373
- NPSR1 (neuropeptide S receptor 1): implicated, IAGP PMID:22216302
- BRINP3 (BMP/retinoic acid inducible neural specific 3): marker, IEP PMID:25171508
- AQP7 (aquaporin 7): marker, IEP PMID:15338270
- RHOA (ras homolog family member A): implicated via orthology, IEA based on RHO1 (Sce)
- ALPI (alkaline phosphatase, intestinal): marker, IEP PMID:22783049
- ALOX12 (arachidonate 12-lipoxygenase, 12S type): marker, IEP PMID:7679252
- RHOC (ras homolog family member C): implicated via orthology, IEA based on RHO1 (Sce)
- MMP1 (matrix metallopeptidase 1): implicated via orthology, IEA based on Mmp1 (Rno)
- MIR31 (microRNA 31): marker, IEP PMID:29438285
- BTNL2 (butyrophilin like 2): implicated, IAGP PMID:19659809
- APLN (apelin): marker, IEP PMID:17391779
- CXCR3 (C-X-C motif chemokine receptor 3): marker, IEP PMID:21087446
- GSTT1 (glutathione S-transferase theta 1): implicated, IAGP PMID:17565649; IAGP PMID:26604430
- CCR3 (C-C motif chemokine receptor 3): marker, IEP PMID:21077277
- PON1 (paraoxonase 1): marker, IEP PMID:17664137
- IL33 (interleukin 33): marker, IEP PMID:25112700; IEP PMID:21037074
- PTGER4 (prostaglandin E receptor 4): implicated, IAGP PMID:21818367
- CXCR4 (C-X-C motif chemokine receptor 4): marker, IEP PMID:21087446
- IL10 (interleukin 10): marker, IEP PMID:28120341; IEP PMID:26660358
- ACSM3 (acyl-CoA synthetase medium chain family member 3): marker, IEP PMID:21987487
- CD40 (CD40 molecule): marker, IEP PMID:20133813
- HNMT (histamine N-methyltransferase): marker, IEP PMID:18340362
- ABCB1 (ATP binding cassette subfamily B member 1): implicated, IAGP PMID:15505619
- FCGR2A (Fc gamma receptor IIa): implicated, IAGP PMID:20848524; IAGP PMID:19915573
- VIP (vasoactive intestinal peptide): marker, IEP PMID:22143367
- HLA-DQB1 (major histocompatibility complex, class II, DQ beta 1): implicated, IAGP PMID:31038770
- GPX1 (glutathione peroxidase 1): marker, IEP PMID:20186929
- HTRA1 (HtrA serine peptidase 1): marker, IEP PMID:28586045
- JAK2 (Janus kinase 2): implicated, IAGP PMID:22269120
- HSPA4 (heat shock protein family A (Hsp70) member 4): marker, IEP PMID:22297444
- GSTM1 (glutathione S-transferase mu 1): implicated, IAGP PMID:28626742; IAGP PMID:26604430; IAGP PMID:17565649
- SLC11A1 (solute carrier family 11 member 1): implicated, IAGP PMID:11929588; IAGP PMID:18340647
- SELL (selectin L): implicated, IAGP PMID:19212205
- MUC2 (mucin 2, oligomeric mucus/gel-forming): marker via orthology, IEA based on Muc2 (Rno)
- IL1B (interleukin 1 beta): marker via orthology, IEA based on Il1b (Rno)
- COL18A1 (collagen type XVIII alpha 1 chain): marker via orthology, IEA based on Col18a1 (Rno)
- EPHB2 (EPH receptor B2): implicated via orthology, IEA based on Ephb2 (Rno)
- STAT3 (signal transducer and activator of transcription 3): implicated, IAGP PMID:22269120

Disease: ulcerative colitis
A colitis that is predominantly confined to the mucosa located in colon and includes characteristic ulcers, or open sores.
Identifier: DOID:8577
Synonyms: colitis gravis; Idiopathic Proctocolitis; inflammatory bowel disease, ulcerative colitis type
Parent terms: is a autoimmune disease of gastrointestinal tract; is a colitis; is a primary immunodeficiency disease
